Set: CDH4
Species: Homo sapiens
Database: Harmonizome dataset Pathway Commons Protein-Protein Interactions
Description: cadherin 4, type 1, R-cadherin (retinal). This gene is a classical cadherin from the cadherin superfamily. The encoded protein is a calcium-dependent cell-cell adhesion glycoprotein comprised of five extracellular cadherin repeats, a transmembrane region and a highly conserved cytoplasmic tail. Based on studies in chicken and mouse, this cadherin is thought to play an important role during brain segmentation and neuronal outgrowth. In addition, a role in kidney and muscle development is indicated. Of particular interest are studies showing stable cis-heterodimers of cadherins 2 and 4 in cotransfected cell lines. Previously thought to interact in an exclusively homophilic manner, this is the first evidence of cadherin heterodimerization. Three transcript variants encoding different isoforms have been found for this gene. [provided by RefSeq, Nov 2011] (NCBI Entrez Gene Database, 1002)
Link: http://www.ncbi.nlm.nih.gov/gene/1002
Set type: interacting protein
Association: protein-protein associations from low-throughput or high-throughput protein-protein interaction data
Measurement: association by data aggregation

Genes (16):
- CDH2 (cadherin 2)
- CDK5RAP3 (CDK5 regulatory subunit associated protein 3)
- CSNK2A1 (casein kinase 2 alpha 1)
- CSNK2A2 (casein kinase 2 alpha 2)
- CSNK2B (casein kinase 2 beta)
- CTNND1 (catenin delta 1)
- CTNND2 (catenin delta 2)
- EGFR (epidermal growth factor receptor)
- ERBB2 (erb-b2 receptor tyrosine kinase 2)
- ERBB3 (erb-b2 receptor tyrosine kinase 3)
- ERBB4 (erb-b2 receptor tyrosine kinase 4)
- FER (FER tyrosine kinase)
- FYN (FYN proto-oncogene, Src family tyrosine kinase)
- MAP2K6 (mitogen-activated protein kinase kinase 6)
- PTPN1 (protein tyrosine phosphatase non-receptor type 1)
- SRC (SRC proto-oncogene, non-receptor tyrosine kinase)
